# Small hypothenar eminence

Organism: Homo sapiens
Source: Human Phenotype Ontology gene annotations

Reduced muscle mass on the ulnar side of the palm, that is, reduction in size of the hypothenar eminence.

Genes with this phenotype in their diseases (6):
- TBX5 (T-box transcription factor 5): Holt-Oram syndrome (OMIM:142900, 2/2)
- RPL11 (ribosomal protein L11): Diamond-Blackfan anemia 7 (OMIM:612562)
- EIF4A3 (eukaryotic translation initiation factor 4A3): Richieri Costa-Pereira syndrome (OMIM:268305, 20/24)
- FGD4 (FYVE, RhoGEF and PH domain containing 4): Charcot-Marie-Tooth disease type 4H (OMIM:609311, 2/6)
- DHRS3 (dehydrogenase/reductase 3): craniosynostosis-scoliosis syndrome (OMIM:621499, 1/1)
- NDC1 (NDC1 transmembrane nucleoporin): neurodevelopmental disorder with achalasia, polyneuropathy, and alacrima (OMIM:621328, 2/2)

Identifier: HP:0010487
Synonyms: Hypoplasia of the hypothenar eminence; Hypothenar hypoplasia
Parent terms: is a Abnormality of the hypothenar eminence
